Organism: Homo sapiens
Source: Harmonizome dataset GO Molecular Function Annotations 2023
Set type: molecular function
Association: gene-molecular function associations from curated gene annotations
Measurement: association by literature curation

Genes (21):
- PRKAA1 (protein kinase AMP-activated catalytic subunit alpha 1)
- TAOK1 (TAO kinase 1)
- ROCK1 (Rho associated coiled-coil containing protein kinase 1)
- PHKG2 (phosphorylase kinase catalytic subunit gamma 2)
- MARK4 (microtubule affinity regulating kinase 4)
- MARK2 (microtubule affinity regulating kinase 2)
- TTBK1 (tau tubulin kinase 1)
- ROCK2 (Rho associated coiled-coil containing protein kinase 2)
- SIK3 (SIK family kinase 3)
- TAOK2 (TAO kinase 2)
- MARK1 (microtubule affinity regulating kinase 1)
- BRSK2 (BR serine/threonine kinase 2)
- GSK3B (glycogen synthase kinase 3 beta)
- MARK3 (microtubule affinity regulating kinase 3)
- CDK5 (cyclin dependent kinase 5)
- BRSK1 (BR serine/threonine kinase 1)
- DYRK1A (dual specificity tyrosine phosphorylation regulated kinase 1A)
- TTBK2 (tau tubulin kinase 2)
- FYN (FYN proto-oncogene, Src family tyrosine kinase)
- GSK3A (glycogen synthase kinase 3 alpha)
- CSNK1D (casein kinase 1 delta)

Set: tau-protein kinase activity
Catalysis of the reaction: ATP + tau-protein = ADP + O-phospho-tau-protein. (Gene Ontology, GO_0050321)
Link: http://amigo.geneontology.org/amigo/term/GO:0050321
